Organism: Drosophila melanogaster
Source: Gene Ontology annotations
Aspect: biological process
Evidence codes: IBA biological aspect of ancestor; IEA electronic annotation; ISS sequence or structural similarity; NAS non-traceable author statement

Genes annotated directly (16):
- betaCOP (Coat Protein (coatomer) beta): involved in, NAS PMID:19067489
- deltaCOP (Coat Protein (coatomer) delta): involved in, NAS PMID:19067489; IEA; IBA
- Ykt6 (YKT6 v-SNARE): involved in, ISS PMID:15544955
- CG9536 (uncharacterized protein): involved in, IEA; IBA
- Slh (SLY-1 homologous): involved in, ISS; IBA
- Arf1 (ADP ribosylation factor 1): involved in, NAS PMID:19067489
- Sec20 (Secretory 20): involved in, IEA; IBA
- Use1 (Unconventional SNARE in the ER 1): involved in, ISS; IBA
- Sec22 (Secretory 22): involved in, IEA; IBA; ISS PMID:15544955
- zetaCOP (Coat Protein (coatomer) zeta): involved in, NAS PMID:19067489; IEA; ISS; IBA
- KdelR (KDEL receptor): involved in, IEA
- beta'COP (Coat Protein (coatomer) beta'): involved in, NAS PMID:19067489; ISS; IBA
- alphaCOP (Coat Protein (coatomer) alpha): involved in, NAS PMID:19067489; IBA
- gammaCOP (Coat Protein (coatomer) gamma): involved in, NAS PMID:19067489; IBA
- Rint1 (RAD50 interactor 1): involved in, IEA; IBA
- epsilonCOP (Coat Protein (coatomer) epsilon): involved in, NAS PMID:19067489; IEA; IBA

Genes annotated directly: involved in, IBA (7):
- CG11857 (uncharacterized protein)
- CG31729 (uncharacterized protein)
- CG4293 (uncharacterized protein)
- CG7011 (uncharacterized protein)
- garz (gartenzwerg)
- Rab6 (Rab6)
- Syx18 (Syntaxin 18)

Complexes and other annotated entities (1):
- COPI vesicle coat complex: involved in, NAS PMID:19067489

GO term: retrograde vesicle-mediated transport, Golgi to endoplasmic reticulum
The directed movement of substances from the Golgi back to the endoplasmic reticulum, mediated by vesicles bearing specific protein coats such as COPI or COG.
Identifier: GO:0006890
Synonyms: cis-Golgi to rough endoplasmic reticulum transport; cis-Golgi to rough endoplasmic reticulum vesicle-mediated transport; cis-Golgi to rough ER transport; cis-Golgi to rough ER vesicle-mediated transport; retrograde (Golgi to ER) transport; retrograde transport, Golgi to endoplasmic reticulum
Parent terms: is a Golgi vesicle transport
